Organism: Homo sapiens
Source: miEAA, miRPathDB Reactome mature

microRNAs (1):
hsa-miR-190a-5p

microRNA set: Defective B3GALT6 causes EDSP2 and SEMDJL1
